Organism: Homo sapiens
Source: Orphanet rare diseases and associated genes

Associated genes (1):
- MID1 (midline 1): disease-causing germline mutation(s), PMID:15558842

Disease: Opitz GBBB syndrome
A rare X-linked congenital midline malformation syndrome characterized by hypertelorism, laryngo-tracheo-esophageal defects and hypospadias.
Identifier: ORPHA:2745
Parent terms: is a Syndromic anorectal malformation; is a Syndromic respiratory or mediastinal malformation; is a Syndromic telecanthus; is a Multiple congenital anomalies/dysmorphic syndrome-intellectual disability; is a Syndromic urogenital tract malformation; is a Genetic multiple congenital anomalies/dysmorphic syndrome-intellectual disability
